GO term: myelin maintenance
Species: Xenopus tropicalis
Database: Gene Ontology annotations
Description: The process of preserving the structure and function of mature myelin. This includes maintaining the compact structure of myelin necessary for its electrical insulating characteristics as well as the structure of non-compact regions such as Schmidt-Lantermann clefts and paranodal loops. This does not include processes responsible for maintaining the nodes of Ranvier, which are not part of the myelin sheath.
Identifier: GO:0043217
Synonyms: myelin sheath maintenance
Parent terms: is a plasma membrane organization; part of myelination
Child terms with annotated genes: central nervous system myelin maintenance (1); peripheral nervous system myelin maintenance (2)
Aspect: biological process
Evidence codes: ISS sequence or structural similarity

Genes annotated directly (1):
- degs1 (delta(4)-desaturase, sphingolipid 1): acts upstream of or within, ISS

Further genes annotated to more specific terms (3):
ahnak2 myrf prx
